# G protein-coupled purinergic nucleotide receptor signaling pathway

Organism: Mus musculus
Source: miEAA, miRPathDB GO Biological process mature

microRNAs (5):
mmu-miR-186-5p, mmu-miR-466c-5p, mmu-miR-3073a-3p, mmu-miR-466o-5p, mmu-miR-466b-5p
